# PURG (purine rich element binding protein G)

Organism: Homo sapiens
Source: ChEA3 tissue library, circulatory
Content: genes co-expressed with the factor in samples of this tissue

Co-expressed genes (300):
WSCD1, TLE2, HOXA11, ZSCAN16, HOXA6, TAMALIN, ADGRG6, KLHL13, MYRIP, TIE1, ZNF496, BMP6, NYNRIN, ARVCF, NINL, F11R, ZNF521, CALCRL, PRKCH, MMRN2, SHROOM2, FAM43A, HOXA9, ADCY4, ARAP3,
TRAF7, MEX3A, INPP5D, RGS12, CDH5, ERG, PRICKLE1, PECAM1, MAML3, EPHB4, LPCAT2, HOXA10, EPHB2, SHE, HOXD4, CLEC14A, NNAT, SHC2, BFSP1, PROCR, FLI1, NOA1, RAB15, KIF26A, HHEX,
KLHL4, FAM174B, JAG2, JCAD, NXN, SIPA1, CAVIN2, RGL2, MDFI, TAOK2, EBF4, LYL1, BEND7, SEMA6C, GIPC3, MAP3K11, ZFTA, EMCN, PTPRB, CGNL1, TMEM44, MTUS1, ORAI2, CLDN3, FAM78A,
NRG3, LATS2, HTR1B, MTA1, COL18A1, DAB2IP, ART4, FRMD4B, HOXD8, CCNJL, PRCP, HIP1R, CEP68, BMX, FBLIM1, BCR, MAP3K3, DIPK1B, FGD5, PPP1R3B, CCDC88C, GIMAP1, SLC45A3, AC009336.19, PLCG1,
GBGT1, CRACDL, TSPAN18, CTBP2, PALMD, NARF, FIGNL2, CYYR1, CDH24, YPEL1, ADAMTS18, RTL10, WWC3, GPR162, ZNF711, C1QTNF5, WWTR1, ACVRL1, PBX2, PPM1F, LDB2, C1orf226, HOMER3, PCGF3, PACS2,
CRIP2, ZNF358, INKA1, HOXA5, SOX4, DCHS1, GDPD5, TEK, PRXL2A, PRKAR1B, EDN1, ZNF74, TXNDC5, OPRL1, GPR146, NHSL2, CPNE5, PRRG2, TBX1, FCGRT, KANK3, FRAT1, C17orf58, ADAMTS7P1, CD109,
ARRB1, NOS3, ALDH1A2, MID2, EXOC6, PLD1, SNCA, TAL1, EFNB2, SHROOM4, CCNY, VWF, DEAF1, ITPR2, SLC5A10, MTA3, RGS3, TRIM5, ECSCR, GNAI2, CD93, TMCC3, CADM4, HIP1, NUDT14,
KLHL20, DYRK1B, MTMR9LP, EEF2, CRTAC1, TSPAN15, RFK, EFCC1, ZNF608, RNASE1, CCNJ, TECPR1, PDGFB, NEIL1, EIF3F, TIPE1, BMF, ZCCHC3, RASIP1, FAM124B, BLMH, GOLGA7B, U82695.9, CCM2L, PIK3C2B,
NPR1, ESAM, DOCK6, MECOM, CBX2, SOX18, SLC25A29, THEM6, ZCCHC18, SH3TC1, RAB3D, HYI, LIMS1, CMIP, HOXB7, NBEAL2, TCN2, DHH, DELE1, BMP4, PLD2, MOV10L1, HOXA2, MARCKSL1, BCAM,
DMTN, ELK3, UBE2R2, MTMR12, USP48, EHD4, OSBP2, FNBP1L, WRNIP1, HLA-E, PRPSAP1, IGF2BP1, TSPYL3, ZNF467, CTTNBP2NL, BRD3, TSPAN9, CABLES1, TMEM25, GRAMD1A, THSD1, FRAT2, SHANK3, AIF1L, SPTLC2,
CDC42BPA, RBM15B, ZSCAN2, LDB1, ROBO3, ZFYVE19, RAPGEF1, PLAAT3, NISCH, BCAR1, SH2B3, HOXD3, AC255361.1, TNFRSF11A, HSPA12B, TSPAN11, RPS8, SCARF1, CARD10, GRAP, TDRD10, CPSF1, MAP4K2, GFOD2, RP11-144C15.2,
PARVB, TRIM47, SDCBP2, GATA3, TMC7, SMARCC2, NOP53, BCL6B, EFEMP1, BEX4, PLPP4, ABI3, REC8, RPS6KA2, SOX13, ADAM15, USHBP1, VWFP1, TLE3, PRR29, FBXL19, ARHGEF15, MTMR10, SPNS2, MANSC1
